# negative regulation of mitochondrial fusion

Organism: Mus musculus
Source: Gene Ontology annotations
Aspect: biological process
Evidence codes: IBA biological aspect of ancestor; IEA electronic annotation; IMP mutant phenotype; ISO sequence orthology; ISS sequence or structural similarity

Any process that decreases the frequency, rate or extent of merging of two or more mitochondria within a cell to form a single compartment.

Genes annotated directly (11):
- Adck1 (aarF domain containing kinase 1): involved in, ISS; IEA; ISO
- Bnip3 (BCL2/adenovirus E1B interacting protein 3): involved in, IEA; ISO
- Dnm1l (dynamin 1-like): involved in, ISO; IEA
- Huwe1 (HECT, UBA and WWE domain containing 1): involved in, ISO
- Miso1 (mitochondrial inner membrane subdomain organizer 1): involved in, ISS; IEA; ISO
- Mtfp1 (mitochondrial fission process 1): involved in, ISS; IEA; ISO
- Mul1 (mitochondrial ubiquitin ligase activator of NFKB 1): involved in, IEA; ISO
- Oma1 (OMA1 zinc metallopeptidase): involved in, IMP PMID:22433842; IEA; ISO
- Prkn (parkin RBR E3 ubiquitin protein ligase): involved in, ISS
- Tfrc (transferrin receptor): involved in, IEA; ISO
- Vat1 (vesicle amine transport 1): involved in, ISS; IBA; IEA; ISO

Identifier: GO:0010637
Parent terms: is a regulation of mitochondrial fusion; is a negative regulation of organelle organization; is a negative regulation of developmental process
Regulates: negatively regulates mitochondrial fusion
